Organism: Mus musculus
Source: Mouse Genome Informatics, Mammalian Phenotype annotations of single-gene genotypes

Genes whose perturbation gives this phenotype (1):
- Ntf3 (neurotrophin 3): Ntf3<tm1Jae>/Ntf3<tm1Jae> PMID:9331344; Ntf3<tm1Jae>/Ntf3<tm1Jae> PMID:12741988; Ntf3<tm1(Bdnf)Tes>/Ntf3<tm1(Bdnf)Tes> PMID:11684666

Phenotype: absent proprioceptive neurons
absence of the sensory neurons of the dorsal root ganglia that sense body position and send information about how much the muscle is stretched to the spinal cord
Identifier: MP:0008467
Parent terms: is a abnormal proprioceptive neuron morphology
